carcinoma, squamous cell; mouth neoplasms; squamous cell carcinoma
Homo sapiens, Harmonizome dataset GAD Gene-Disease Associations

disease cluster belonging to disease group cancer (Genetic Association Database)

Set type: disease
Association: gene-disease associations curated from genetic association studies
Measurement: genetic association by data aggregation from genome-wide association and other genetic association studies

Genes (26):
- GSTM1 (glutathione S-transferase mu 1)
- TNF (tumor necrosis factor)
- CYP2D6 (cytochrome P450 family 2 subfamily D member 6 (gene/pseudogene))
- CXCL8 (C-X-C motif chemokine ligand 8)
- CCND1 (cyclin D1)
- GSTT1 (glutathione S-transferase theta 1)
- MMP13 (matrix metallopeptidase 13)
- CDKN1A (cyclin dependent kinase inhibitor 1A)
- XRCC1 (X-ray repair cross complementing 1)
- GP1BA (glycoprotein Ib platelet subunit alpha)
- VDR (vitamin D receptor)
- CPB2 (carboxypeptidase B2)
- IL4 (interleukin 4)
- TP53 (tumor protein p53)
- MMP1 (matrix metallopeptidase 1)
- IL1B (interleukin 1 beta)
- IL1A (interleukin 1 alpha)
- VEGFA (vascular endothelial growth factor A)
- MICA (MHC class I polypeptide-related sequence A)
- CYP2E1 (cytochrome P450 family 2 subfamily E member 1)
- CYP1A1 (cytochrome P450 family 1 subfamily A member 1)
- MMP3 (matrix metallopeptidase 3)
- ADH1C (alcohol dehydrogenase 1C (class I), gamma polypeptide)
- MTHFR (methylenetetrahydrofolate reductase)
- NAT2 (N-acetyltransferase 2)
- FGFR4 (fibroblast growth factor receptor 4)
